Organism: Candida albicans SC5314
Source: Gene Ontology annotations
Aspect: cellular component
Evidence codes: IBA biological aspect of ancestor

Genes annotated directly: part of, IBA (4):
- CAALFM_C202710CA (uncharacterized protein)
- CKB1 (casein kinase 2 regulatory subunit)
- CKB2 (casein kinase 2 regulatory subunit)
- UTP22 (rRNA-processing protein)

GO term: UTP-C complex
A protein complex that forms a subcomplex of the 90S preribosome. In S. cerevisiae, it is composed of Rrp7p, Utp22p, Ckb1p, Cka1p, Ckb2p and Cka2p.
Identifier: GO:0034456
Synonyms: Rrp7p-containing subcomplex of 90S preribosome
Parent terms: is a nuclear protein-containing complex; part of nucleolus; part of 90S preribosome
